# synaptic vesicle uncoating

Organism: Homo sapiens
Source: SynGO expert annotations, shown on human orthologs

Genes annotated directly (3):
- SYNJ1 (synaptojanin 1): (Intact tissue, Genetic transformation, Electron Microscopy, Whole-cell patch clamp) PMID 10535736
- DNAJC6 (DnaJ heat shock protein family (Hsp40) member C6): (Intact tissue, Genetic transformation, Electron Microscopy, Biochemical fractionation, unlisted assay type) PMID 20160091
- HSPA8 (heat shock protein family A (Hsp70) member 8): (Intact tissue, Cell-free system, Antagonist / agonist, Electron Microscopy, Electrophysiology, Enzyme assay) PMID 11683998

Identifier: GO:0016191
Parent terms: under synaptic vesicle endocytosis
